resistance to chemicals: increased (1,1'-hexadecane-1,16-diylbis(1-methylpyrrolidinium) dibromide)
Saccharomyces cerevisiae S288C, Saccharomyces Genome Database phenotype annotations

Parent terms: is a resistance to chemicals: increased

Genes whose perturbation gives this phenotype (5):
- PSD1 (phosphatidylserine decarboxylase 1): null, classical genetics PMID:15273086
- PCT1 (choline-phosphate cytidylyltransferase): null, classical genetics PMID:15273086
- CPT1 (diacylglycerol cholinephosphotransferase): null, classical genetics PMID:15273086
- HNM1 (Hnm1p): null, classical genetics PMID:15273086
- CKI1 (bifunctional choline kinase/ethanolamine kinase CKI1): null, classical genetics PMID:15273086
